Organism: Homo sapiens
Source: Orphanet rare diseases and associated genes

Associated genes (4):
- CNGB3 (cyclic nucleotide gated channel subunit beta 3): disease-causing germline mutation(s), PMID:15161866
- GNAT2 (G protein subunit alpha transducin 2): disease-causing germline mutation(s), PMID:14609822
- GUCA1A (guanylate cyclase activator 1A): disease-causing germline mutation(s), PMID:9425234 PMID:15735604
- PDE6C (phosphodiesterase 6C): disease-causing germline mutation(s), PMID:19615668

Disease: Progressive cone dystrophy
A rare retinal dystrophy characterized by photophobia, progressive loss of visual acuity, nystagmus, visual field abnormalities, abnormal color vision, and psychophysical and electrophysiological evidence of abnormal cone function. Progressive cone dystrophy usually presents in childhood or early adult life, and patients tend to develop rod photoreceptor dysfunction in later life.
Identifier: ORPHA:1871
Parent terms: is a Rare genetic isolated progressive generalized retinal disorder; is a Retinal ciliopathy due to mutation in the RPGR gene; is a Rare isolated progressive generalized retinal disorder
